Organism: Mus musculus
Source: Alliance of Genome Resources disease annotations
Evidence codes: IEA electronic annotation

Associated genes (1):
- H3f3a (H3.3 histone A): implicated via orthology, IEA based on H3-3A (Hsa)

Disease: Bryant-Li-Bhoj neurodevelopmental syndrome 1
A Bryant-Li-Bhoj neurodevelopmental syndrome that is characterized predominantly by moderate to severe global developmental delay with impaired intellectual development, poor or absent speech, and delayed motor milestones and that has material basis in heterozygous mutation in the H3F3A gene on chromosome 1q42.
Identifier: DOID:0051011
Synonyms: BRYLIB1
Parent terms: is a Bryant-Li-Bhoj neurodevelopmental syndrome
